Organism: Mus musculus
Source: miEAA, GO Annotations indirect mature

microRNAs (3):
mmu-miR-34b-5p, mmu-miR-223-3p, mmu-miR-362-5p

microRNA set: negative regulation of muscle filament sliding (GO:1904113)
